Set: pii
Species: Homo sapiens
Database: Harmonizome dataset GeneRIF Biological Term Annotations
Set type: biological term
Association: gene-biological term associations from literature-supported statements describing functions of genes
Measurement: association by literature curation

Genes (11):
CYP19A1, CRTC2, NR5A2, ACACA, FOS, STAR, NR5A1, HSD3B2, JUN, ACACB, CREB1
